Organism: Canis lupus familiaris
Source: Gene Ontology annotations
Aspect: cellular component
Evidence codes: IEA electronic annotation

Genes annotated directly (2):
- INSIG1 (insulin induced gene 1): part of, IEA
- INSIG2 (insulin induced gene 2): part of, IEA

GO term: SREBP-SCAP-Insig complex
A protein complex formed by the association of sterol regulatory element binding protein (SREBP), SREBP-cleavage-activating protein (SCAP), and an Insig protein (Insig-1 or Insig-2) in the ER membrane.
Identifier: GO:0032937
Parent terms: is a membrane protein complex; is a endoplasmic reticulum protein-containing complex; part of endoplasmic reticulum membrane
